# PMC2742312-1479-7364-3-3-221-S3.PDF-206-ZNF248 ZNF248

Organism: Homo sapiens
Source: Enrichr library Rummagene transcription factors
Set type: gene sets mined from supplementary tables of open-access papers
Resource: https://rummagene.com/

Genes (22):
ANXA8, ZNF22, BMS1, RASSF4, CXCL12, WDFY4, NCOA4, HNRNPF, SGMS1, ANXA8L1, ZFAND4, TIMM23B, OGDHL, ZNF488, TIMM23, ARHGAP22, GPRIN2, ERCC6, GDF10, CSGALNACT2, CHAT, ZNF239

Study: PMC2742312
